# allyl-alcohol dehydrogenase activity

Organism: Drosophila melanogaster
Source: Gene Ontology annotations
Aspect: molecular function
Evidence codes: IEA electronic annotation; ISS sequence or structural similarity

Catalysis of the reaction: allyl alcohol + NADP+ = acrolein + H+ + NADPH.

Genes annotated directly (1):
- Akr1B (Aldo-keto reductase 1B): enables, IEA; ISS

Identifier: GO:0047655
Parent terms: is a oxidoreductase activity, acting on the CH-OH group of donors, NAD or NADP as acceptor
